Organism: Homo sapiens
Source: miEAA, NPInter mature

microRNAs (3):
- hsa-miR-501-3p
- hsa-miR-216a-3p
- hsa-miR-502-5p

microRNA set: NONHSAG032810
